Organism: Homo sapiens
Source: Harmonizome dataset TISSUES Text-mining Tissue Protein Expression Evidence Scores
Set type: tissue
Association: protein-tissue associations from automated text-mining of biomedical literature
Measurement: association by text-mining

Genes (892):
SERPINH1 PTGS2 IL1B IFNA1 RHD PGF PTGS1 RHCE IL6 TNF MMP9 IFNA2 OXTR AFP PTER PLA2G1B PLA2G4A AQP8 NANOG CXCL8 FN1 SOX2 HPGD TIMP1 ENDOU
CD44 UFD1 HIRA PTHLH MMP2 ERICH1 GALT THY1 AQP9 PTGES3 MMP8 SGSH CSH1 ALPP ALPG ALPL PTGES AQP3 CD34 NAMPT CSH2 SRY RNASEH2A HEXB PSG9
IFNGR1 COL7A1 HEXA GNPAT FRA10AC1 HLA-G KAT5 KRTAP9-3 LIPK PLG LRRN1 NES COL17A1 NR3C1 SLPI GBE1 ARSH HSD11B1 MMP1 PGR IL1A MX1 ASPA HLA-A RLN2
CRH IDUA VPS26C IFNB1 CNTN4 GLB1 CENPE PPP2R3B ZFY PRL FZD9 STS EPS8L2 UCN MGAM PWP1 ASMTL TWF1 OXT CRBN IL1RN ATP11C ACADVL PPP1R16B PLAU
ZFX PMM2 PAXIP1 HLCS WDR20 IFNGR2 ETFDH BAG3 SMAD5 TIMP4 EVA1A CENPC HSD3B1 LRCH4 MED13L AQP11 COL4A5 ADM D2HGDH SNTG2 ARSA AGO2 EDN1 SLC25A13 MRPL19
HYI ALDH5A1 SNRPN AKR1C3 USP29 PTGDS COL16A1 IL4 RBSN MOCS1 ANXA1 ALB SEMA5A CENPS FMR1 IFNA7 GUSB FST CLIC3 TGFB1 TIMP2 PLEC REN HSPA2 PIBF1
IFNA6 CECR2 FSD1 TERT TEAD2 THAP11 FGF5 ACVR2A BMP4 HSD11B2 COL19A1 PKNOX1 HLA-E MTBP CDIPT TNFRSF1A POMC LNPEP ELANE ANXA2 G6PC1 MED15 ADAMTSL3 IFNAR2 RB1
BMP2 ABCD1 PAPPA CREB1 APEX2 IGFBP1 S100A12 BRS3 NEFM ERLIN2 ST14 SC5D PRAMEF20 SERPINA6 GPC2 AQP1 CLSTN1 COMT MMP3 IL18 REV3L SLCO2A1 CBR1 IFNA10 HMGB3
PLA2G6 MESP1 OCRL NOL9 EIF3K AMELY FLT1 CRB3 APPL1 RABIF ARAP2 SMARCD3 STAT1 PCLAF INS GCFC2 CD59 IFNA13 OTC RPS4Y1 WLS IFNA4 KANK1 ESCO2 TBX5
ADA2 CSF2 COLEC10 INPP5E IFNG CPS1 NDUFV2 PTOV1 CHKB FASLG COL2A1 MNX1 SRGAP2 AVP DYNC1I2 B2M EIF2S1 CDK10 LOX OCM2 IL3 OCM FGF2 ALDH3A2 IL10
CCNF HBZ ACTG2 TLR4 PLA2G2A IFNA8 CD9 IL32 DACT2 EIF3M CA10 SLC25A20 LYPD3 S100A8 AGT HOXC10 SCEL CTBS ACTG1 CAPRIN2 PTGER1 PLA2G10 COL12A1 KEL RDH11
KCNH5 HBA1 FAH PAEP MLLT6 SOX15 PTPA EIF3H TJP1 CSTA ASS1 ITGB1 HBA2 ABCG2 GBA1 DUT TBX1 PASK TECTB DMD PRKACA ISL1 IFI44 GATA4 INSL4
POU5F1 MYT1L NPTX2 ACCS FYB1 COL1A1 PARP1 SOD2 PCDH7 CRP ACTB IGF2 CEBPB EGFR CAT SMARCA1 AMELX SLC27A2 ESRP1 IFNAR1 KITLG CHPT1 HLA-C GALC C1orf174
IL16 PLAT ICAM1 TF DNPEP GPR132 SERPINB2 KPNA1 GAK CASP3 ASL ADSL LTA NKX6-1 MIRLET7D PPARG PLIN1 SRGAP3 CELF4 SLC17A5 MST1R HAND1 ITGA6 FLT3 ESR1
LMAN1 KLK11 CXCL12 IGF1 S100A7 TSPO TGFB2 PTPRE CPZ PCYT1B GPX7 CD79A RNASE7 CD38 DEFA1B MMUT HSD17B4 IL1RAP ADA ZNF35 IFNE HLA-B CXCR5 COL9A2 KLF4
ANGPTL1 BCOR ABCD2 ADH6 COL6A2 PTGDR2 GNB1L DEFA1 CLEC12A MESP2 IFNA21 HRAS IFNL3 HOXC4 TLR2 MMD PTGFR MMAA MMP14 NOG KRT3 DAZL NTF3 TLR6 MTA3
EPO ANXA3 CDK5R1 IFNL2 HBB PGAM1 CEPT1 GAB1 PDCL2 EIF2AK1 CD3G BDNF MTNR1A SMPD1 BCL6 PMCH DEFB103A SOX17 FGF6 HOXB8 MTNR1B TNFRSF9 SFTPC LYL1 LY9
TLR10 SOS1 IL7 BACH2 UCHL3 CD40 CD70 DEFB103B GJB2 GDF9 H2AX IFNL1 ACHE GDF15 DEFB104B CARM1 CNTN1 TGFBR2 TREH TGM1 SOCS3 BCL2 STYK1 SYCP3 STAT5A
EIF2AK4 PSIP1 SYK CD27 DHCR7 TNFSF10 ETV1 PTPRC TGFBR1 PLIN3 MCM2 AICDA TKFC UROS FCER1G IVL IL2 LYPLA1 OR10R2 EIF2AK2 KRT14 ITLN1 PCYT1A SLC35B2 SFTPD
LBP FANCB CPSF4 IGFBP6 LGALS1 TTPA PTPRN2 LCT CP DSCR4 SRPX2 PLIN2 SMN2 CFB EPM2A TRO NAGLU BCHE TREM1 PLA2G2D CD4 AGA PTK2 IGFBP3 IFIT1
TP53 GGT1 TCF4 GPR83 SP100 NFKB1 TCN1 F3 ALPI TMSB4XP8 ABCA12 FGF7 PC IDS TNFRSF14 MTHFR S100B MIR145 HPRT1 SNAI1 ACTA2 MTR QDPR GCDH PSG8
OR4F29 PITX3 LEP ANG KLF1 ACP2 TP63 CAMP GAA EML3 TCF12 ACVR1B RAG1 CCL8 CNTF GLS2 CD200 NHSL3 IGHV4-39 CD55 LTBR HMX1 IL7R UMOD CAMK2B
RAD50 SPAG5 SFTPB NPHS1 ECE1 PROM1 IGFBP2 AMBP HSPA4 TTR RAG2 PHGDH RUNX1 TCN2 LAP3 DLL1 PEPD ANPEP HSF4 KLK13 ZNF264 AGRN LYZ CFD NT5E
CYP1A1 FTL PROS2P ARSL STOM FTH1 SERPINC1 LAMB3 IL33R SLC25A18 ICAM5 USH1C F2 ENO2 CBLIF KLK3 EFEMP1 ABCC5 GK GRAMD1B AZGP1 HES2 STK39 ETV2 HMGCL
FBN2 SERPINA1 NEBL KIFBP CST6 SAMD11 ABCA3 STIL CLN6 GFAP POU5F1B KLK8 PCOLCE2 DOCK8 LXN CASC3 BACE1 ATL1 SIX6 CRIPTO EQTN GANC KIF1A SMN1 AOX1
PGLYRP1 GDA ST6GALNAC1 CFP CLN5 CXCL6 COL11A2 CYB5A SHOX CCL2 ZFYVE9 NSD2 FGD1 LMNB2 KLK2 FBLN1 TPPP ARSD GGT2P OCA2 RNASET2 CRHBP ATP8B1 DYNLRB1 SI
NID2 LSR XPA ATP7A APOA1 UPK2 MPIG6B S1PR3 CTNND2 SULT2A1 MX2 IRF1 STIM2 GUK1 COL11A2P1 FARSA FRMD6 SHBG SYNRG RAX2 HPR APRT KIR2DL2 FOLR3 SRD5A1
ACAT1 IFT52 NDUFS2 F8 ACP3 MALL ZFPL1 CENPB COL11A1 SPR CCL3 NGF KRT24 CYP21A2 CCL1 SLAMF8 SLC37A4 FOXO1 IL33 BGLAP ITPR1 LHX1 DGAT1 FOXO4 S1PR2
OXCT1 TTN PARK7 FGR DTNA S100A9 NT5C1A MUC13 CST3 TNNT2 XDH C4A HAL PTH CPT2 SLC25A17 HP ADAMTS14 MBL2 YARS1 FGFR3 CPA1 CTSA ATP5PO LST1
PKNOX2 TRIM71 IFNA17 CPB2 ESD GAMT NDUFS3 PML HDLBP EIF6 SRPRB GNS TRAPPC2 INSL3 SIRT2 TAB1 FOXO3 CLMN H2BC26 H2BC18 H2BC9 KLKB1 MVK H2BC5 CXCL10
H2BC1 DLK1 BTC MB GAPDH RBP4 KLF2 H2BC4 BDKRB2 H2BC7 BNIP1 TTC39A KLK6 SIRT1 RUNX2 ACE SERPINA4 TFPI CTSC LTF SULT2B1 DEFB4A SERPING1 CFTR CLDN3
FGF1 ZP3 VEGFA OR10K1 TMEM245 DNAJC16 UCN3 FGF10 TNFRSF25 FBLIM1 STAT2 GAST HBG2 DHRS2 FPR2 UCN2 NAIP KRT7 F7 OMA1 EFL1 CCL7 A1BG IL21 AGXT
CAPNS1 ARHGEF16 OAT PCOLCE ADRA1D AURKA MCM8 ADAM8 RAF1 ITIH5 VWF MCOLN1 DSP TYK2 PRAMEF6 VGLL3 RAB27A SRSF4 NPPA PTH1R CTSD FLNB TIE1 ASPH GIP
BEST4 TIMP3 IL21R LGALS7 CDKN1C SMOX SRC SMPD2 GRK2 ANGPT2 SERPINA7 NEK1 ID3 BPI NMRK2 CTDSP2 CLDN4 MTOR RELB S1PR1 CD40LG AGL LARS1 MATK CDH2
CSF2RA LARGE1 ARHGEF1 CRK MTRR SNHG12 CX3CL1 PPP2CA CPE ASAH1 SPP1 THBD CAPS KIR2DL3 LIG3 ZIC2 HSPG2 HAS1 NOTCH2NLA SARNP TGFB3 CCN1 NOTCH2 SUOX L2HGDH
CLEC4D GADD45A SRRM1 CPM HBE1 KIT CDH1 TLR1 KRT19 PSMA7 COL4A3 GDNF F9 CANX HBEGF KAT2B COL1A2

Set: amnion
A thin, tough, membranous sac that encloses the embryo or fetus of a mammal, bird, or reptile. It is filled with a serous fluid in which the embryo is suspended. (BRENDA Tissue and Enzyme Source Ontology, BTO_0000065)
